Organism: Mus musculus
Source: miEAA, GO Annotations indirect mature

microRNAs (9):
mmu-miR-124-3p, mmu-miR-129-5p, mmu-miR-136-5p, mmu-miR-1897-5p, mmu-miR-223-3p, mmu-miR-3069-3p, mmu-miR-3095-3p, mmu-miR-323-5p, mmu-miR-876-5p

microRNA set: glutathione peroxidase activity (GO:0004602)
